Organism: Gallus gallus
Source: miEAA, miRBase Seed family mature

microRNAs (1):
gga-miR-1672

microRNA set: UCAGGCC
